Organism: Homo sapiens
Source: Probes & Drugs

Targets (4):
- CYP3A4 (cytochrome P450 family 3 subfamily A member 4): biochemical pActivity 5.22
- KCNH2 (potassium voltage-gated channel subfamily H member 2): biochemical pActivity 4.68
- MPO (myeloperoxidase): inhibitor; biochemical pActivity 8.98; cellular pActivity 6.1
- TPO (thyroid peroxidase): inhibitor; biochemical pActivity 6.16; cellular pActivity 6.05

Compound: mitiperstat
